# motor neuron disease

Organism: Drosophila melanogaster
Source: Alliance of Genome Resources disease annotations
Evidence codes: IEA electronic annotation

A neurodegenerative disease that is located in the motor neurons.

Associated genes (19):
- Als2 (Amyotrophic lateral sclerosis 2): implicated via orthology, IEA based on ALS2 (Hsa)
- Chchd2 (Coiled-coil-helix-coiled-coil-helix domain containing 2): implicated via orthology, IEA based on chchd10 (Dre)
- cocoon (cocoon): implicated via orthology, IEA based on TARDBP (Hsa)
- DCTN1-p150 (Dynactin 1, p150 subunit): implicated, CEA (DCTN1-p150<G38S>) PMID:22542187; CEA (P{UAS-DCTN1-p150<Δ>}unspecified) PMID:22268717
- GstT1 (Glutathione S transferase T1): implicated via orthology, IEA based on GSTT1 (Hsa)
- GstT2 (Glutathione S transferase T2): implicated via orthology, IEA based on GSTT1 (Hsa)
- GstT3 (Glutathione S transferase T3): implicated via orthology, IEA based on GSTT1 (Hsa)
- GstT4 (Glutathione S transferase T4): implicated via orthology, IEA based on GSTT1 (Hsa)
- HtrA2 (HTRA2-related serine protease): implicated via orthology, IEA based on HTRA2 (Hsa)
- Khc (Kinesin heavy chain): implicated, CEA (Khc<6>) PMID:8913751; CEA (Df(2R)Jp6|Khc<6>) PMID:8913751
- Miro (Mitochondrial Rho): implicated via orthology, IEA based on Rhot1 (Mmu)
- Nos (Nitric oxide synthase): marker via orthology, IEA based on NOS1 (Hsa)
- scat (scattered): implicated, CEA (P{PZ}scat<1>) PMID:32747448; CEA (P{PZ}scat<1>) PMID:34712272; CEA (P{PZ}scat<1>|Df(2L)Exel8022) PMID:32747448; 4 more
- Seipin (seipin): implicated via orthology, IEA based on BSCL2 (Hsa)
- Sod1 (Superoxide dismutase 1): implicated via orthology, IEA based on SOD1 (Hsa)
- Sod3 (Superoxide dismutase 3): implicated via orthology, IEA based on SOD1 (Hsa)
- TBPH (TAR DNA-binding protein-43 homolog): implicated via orthology, IEA based on TARDBP (Hsa)
- Vap33 (VAMP-associated protein 33kDa): implicated, CEA (P{UAS-DVAP-33A.P58S}unspecified) PMID:17947296
- WDR79 (WD repeat domain 79): implicated, CEA (Mi{ET1}WDR79<MB10832>) PMID:28502804; CEA (P{KK108453}unspecified) PMID:28502804; CEA (Df(2L)ED385|Mi{ET1}WDR79<MB10832>) PMID:28502804

Further genes annotated to more specific terms (131):
Spt-I Dhc64C srl key Gem2 nan CG31007 stai Ccs ref(2)P ATP7 Eaat2 Drip TrpRS alphaTub84D Dsp1 AnxB11 cnc Rbp6 Sodh1 Spn85F Dred GstO2 Eglp1 Adar
Gem3 Sarm Uba1 Egfr Ser CG13133 CG7560 Hexo1 Appl Mtr4 trv tau AsnRS Got1 Sytbeta Rtnl2 iav CG43366 alphaTub85E niki Trpm unc-13 alpha-Spec ReepA Atx2
sgg fdl TER94 Rpt6 mrj CG10555 Itpr Rox8 ball Hrb87F GlyRS CHMP2B l(2)efl CG4461 caz myo msi CG45002 Rtnl1 Sodh2 fan AnxB9 vn alphaTub67C cos
unc-104 IKKepsilon CG14718 CG14322 Rift chic Eglp2 Eip78C Hexo2 Hrb98DE BicD Rcc1 sqd Setx CG42674 Hr96 gskt HDAC4 Eglp4 CG32576 Dpp10 Pvr Sod2 Coq7 PDZ-GEF
FIG4 Rpt3 Hsp67Bc CG31528 Ptp99A ChT Irk3 Smn Delta CG31008 Rpt6R alphaTub84B Epg5 anne CG13531 Prosbeta6 CG34354 Rpt3R TFAM Ubqn Mvl Lerp InR Keap1 Eip75B
ry Eglp3 TyrRS mask stv E(bx)

Identifier: DOID:231
Synonyms: familial motor neuron disease; Lower Motor Neuron Disease; motor neuron diseases; Motor System Disease; Motor System Diseases; secondary motor neuron disease
Parent terms: is a neurodegenerative disease; is a neuromuscular disease
Child terms with annotated genes: infection-induced acute-onset axonal neuropathy (1); multisystem proteinopathy (1); spinal muscular atrophy (45); progressive bulbar palsy (1); MOTOR NEURON ATROPHY (105)
